Organism: Homo sapiens
Source: Harmonizome dataset GeneSigDB Published Gene Signatures
Set type: PubMedID
Association: gene-PubMedID associations by PubMedID of publication reporting gene signature
Measurement: association by data aggregation

Genes (53):
AGTPBP1 ANXA2 APPL2 BAP1 BRD8 CACYBP CAPN15 CDC42SE2 CDK1 CKS2 CTSB DDX55 DLGAP4 EFTUD2 EXOC5 GID8 GORASP1 GPX3 HMGB2 HMMR HSD3B7 IDH2 IL4R ILF3 LPGAT1
MANBA MDK METTL13 MYO1B NAA38 NMT2 NOP16 PBX2 PES1 PHAX PPIB PPP4C PTPN12 PUF60 RPL21 RUVBL2 S100A10 SERPINH1 SNRPG SPG21 ST3GAL1 STEAP1 TCF7 TGFB1 TIMP1
TMEM14C TSPAN9 YWHAZ

Gene set: 14678982-Table3
Study: PMID:14678982
Link: http://genesigdb.org/genesigdb/signaturedetail.jsp?signatureId=14678982-Table3
